# CHEMBL593547

Organism: Homo sapiens
Source: DSigDB
Evidence: ChEMBL activity

Targets (1):
- HTR2B (5-hydroxytryptamine receptor 2B)
